Organism: Sus scrofa
Source: Gene Ontology annotations
Aspect: biological process
Evidence codes: IBA biological aspect of ancestor; IEA electronic annotation; ISS sequence or structural similarity

Genes annotated directly (4):
- WT1 (WT1 transcription factor): involved in, ISS
- WBP11 (WW domain binding protein 11): involved in, IBA
- RBM8A (RNA binding motif protein 8A): involved in, IBA
- WBP4 (WW domain binding protein 4): involved in, IBA

Genes annotated directly: involved in, IEA (31):
- A0A8W4F6S3
- A0A8W4FMA1
- A0A8W4FNC5
- ARVCF (ARVCF delta catenin family member)
- CCAR2 (cell cycle and apoptosis regulator 2)
- DDX47 (DEAD-box helicase 47)
- FUS (FUS RNA binding protein)
- IVNS1ABP (influenza virus NS1A binding protein)
- LOC100738822 (retinitis pigmentosa 9 protein homolog)
- LUC7L (LUC7 like)
- LUC7L2
- LUC7L3
- MBNL1
- NRDE2 (NRDE-2, necessary for RNA interference, domain containing)
- PRP4K (pre-mRNA processing factor kinase PRP4K)
- PRPF18 (pre-mRNA processing factor 18)
- PRPF38B (pre-mRNA processing factor 38B)
- RNPC3 (RNA binding region (RNP1, RRM) containing 3)
- SCAF11 (SR-related CTD associated factor 11)
- SLU7
- SNRNP27 (small nuclear ribonucleoprotein U4/U6.U5 subunit 27)
- SNRPD2 (small nuclear ribonucleoprotein D2 polypeptide)
- SNRPF (small nuclear ribonucleoprotein polypeptide F)
- SRRM3 (serine/arginine repetitive matrix 3)
- SRSF1
- SRSF7
- SYF2
- TARDBP (TAR DNA binding protein)
- U2AF2 (U2 small nuclear RNA auxiliary factor 2)
- USB1 (U6 snRNA biogenesis phosphodiesterase 1)
- ZNF638 (zinc finger protein 638)

Genes annotated directly: involved in, IEA; IBA (4):
- MAGOHB (mago homolog B, exon junction complex subunit)
- A0A8W4FAS7
- MAGOH (mago homolog, exon junction complex subunit)
- SCNM1 (sodium channel modifier 1)

Further genes annotated to more specific terms (213):
A0A287BAW7, CELF5, SFSWAP, A0A4X1VF91, HNRNPUL2, COIL, DDX39B, CWC25, Sus scrofa (pig) U4 spliceosomal RNA (ENSSSCG00000044578.1, ENSSSCG00030019557.1, ENSSSCG00045021534.1, ENSSSCG00055015279.1), PRPF39, SDE2, METTL14, U2AF1L4, SNU13, SNRPD3, CWC22, LSM8, CDC5L, USP39, DHX38, QKI, SNRPE, RBMX2, NCBP2L, HNRNPA1,
ESS2, LSM5, HNRNPUL1, PAXBP1, SF3B2, LSM6, KHDC4, SF3A1, SRRM2, RBM17, LSM2, TSLIG1, ZMAT2, HNRNPA3, PRPF4, RBM6, A0A287B004, NCBP1, SETX, GPKOW, PSIP1, TRA2A, SART1, ERN1, SART3,
TSEN54, PRPF3, YTHDC1, SNRNP25, FRA10AC1, DDX41, DHX40, GEMIN5, RBM44, IK, LOC100739490, TSEN2, GEMIN2, SNRPA1, XAB2, RTCB, CDK13, SRPK2, DDX46, STRAP, NOVA2, A0A287B019, SF3B5, RBM3, SNW1,
CDC40, EIF4A3, LOC100620274, PRPF40A, ZC3H14, TSEN34, SNRPG, LSM3, RTRAF, GCFC2, PRPF6, DDX23, YJU2, RSRC1, CLNS1A, DBR1, A0A8W4FBW1, SF3B3, SNRNP35, DAZAP1, EFTUD2, RBMX, TSEN15, CENATAC, SF3B6,
DCPS, SNIP1, C9orf78, DHX16, CELF4, PYGM, YJU2B, A0A5G2QGV3, A0A8W4FHW6, PHF5A, CWF19L1, A0A8W4FKH1, A0A8W4FCQ0, ZRSR2, TRPT1, USP4, PPIE, PPIL1, A0A8W4FLF1, GEMIN6, SNRPD1, LOC100738508, DNAJC17, RBM5, DDX5,
CASC3, PRPF8, ZCRB1, RNPS1, SRPK3, ILF3, SNRPA, LSM7, DDX20, A0A5G2QMF2, U2AF1, LSM4, CWF19L2, RBM48, METTL3, DHX9, PRPF40B, ISY1, A0A8W4FJN0, SNRPC, DDX17, SNRNP40, AAR2, DHX8, SRSF12,
SF3B1, RBM41, LOC100624586, K7GSY4, TXNL4A, PRPF19, F1SA35, A0A287AJR4, SLIRP, A0A287B0N5, ZNF830, PRPF31, LOC102165761, AQR, CRNKL1, SF3A2, Sus scrofa (pig) U1 spliceosomal RNA (multiple genes), A0A287AZB7, PYROXD1, METTL16, CLP1, NCL, CACTIN, SF3A3, A0A287AVU1,
GEMIN7, PUF60, CELF6, GEMIN4, SRPK1, HTATSF1, A0A8W4FN52, A0A286ZN63, CEP97, A0A286ZN96, DDX39A, A0A287BM93, SMU1, RSRP1, SRSF10, DDX42, A0A8W4FPE7, UBL5, BCLAF3, BCAS2, WDR83, Sus scrofa (pig) U2 spliceosomal RNA (multiple genes), SFPQ, RBM14, CLASRP,
PRMT7, SF3B4, GEMIN8, TFIP11, BUD13, RBM20, CWC15, SNRNP70, SNRNP200, MFAP1, SNRPN, NCBP2, NHP2

GO term: RNA splicing
The process of removing sections of the primary RNA transcript to remove sequences not present in the mature form of the RNA and joining the remaining sections to form the mature form of the RNA.
Identifier: GO:0008380
Parent terms: is a RNA processing
Child terms with annotated genes: RNA splicing, via transesterification reactions (220); RNA splicing, via endonucleolytic cleavage and ligation (12)
